Organism: Homo sapiens
Source: ChEA3 tissue library, hematopoietic
Content: genes co-expressed with the factor in samples of this tissue

Co-expressed genes (300):
OFD1P16Y, HSPA6, RBMY1E, CTD-3216D2.4, PTP4A1P5, CDCA4P2, BRWD1P3, RP11-782E2.2, PIN1P1, RP11-109F19.1, RP11-774G5.1, RP11-350G24.2, HSPE1P20, IL38, RP11-465K4.4, LL22NC03-84E4.13, RP11-95I19.2, GAPDHP36, RPUSD1, RARRES2P8, RP11-187E13.3, RP11-574E24.3, VN1R65P, OFD1P8Y, RP11-381O7.3,
HSPA7, SFR1, SERBP1P4, CEP164, DUX4L4, RANBP3L, EIF4A2P5, TAAR3P, AC092580.1, NPTX1, KAT6B, OR6K2, VSX1, GTF2IP3, RP11-46A10.8, DROSHA, WDR70, AC006960.5, AC108938.3, C20orf141, MYMK, RP11-412B14.2, CALM1P2, RBMY2FP, SIGLEC7,
RP5-1097F14.1, OFD1P15Y, AL445183.1, RP11-18M17.1, CLSPN, C1QL1P1, RP11-84C10.1, NHLH2, AL662852.1, AL929561.1, BX248413.1, CR388407.1, CR547123.1, CR933783.1, NAPSA, C2orf69P1, GRPR, NPDC1, OR6K6, RP5-1099C19.2, RP11-123N4.4, RP3-412A9.12, STX10, MYH4, KRTAP16-1,
FAM151A, SSU72P6, SERBP1P2, DPPA2P4, IDE, OLIG3, DTNB, OR52B3P, FLRT2, ACAP1, LRRC37A14P, CH17-78J1.1, FAM90A25P, TRIM60P9Y, AC007562.1, MYH2, SLC5A4, FOCAD, APBA1, RPS20P20, RFX3, PTPRK, SGCA, GUCY2C, H3P4,
FAM106A, IER5, TRBV7-5, DEFT1P, HSPA1B, KRT23, CNTLN, PPARD, CD55, HSPA1A, SHFL, SEMG2, SH3YL1, RBBP8, IFNE, FBXL21P, MRPS35P3, FEM1AP1, RPL30P9, NACAP8, TESK2, IL1RN, NCLN, RP11-455G16.1, PRY,
AC129778.2, SMC3, GOLGA2P11, RP13-147D17.1, RP11-244H18.4, KATNBL1P4, GIMAP1-GIMAP5, GPER1, TGM5, PRY2, RP11-294C11.9, NAV3, POTEM, NCF1C, RP11-51I5.1, EVPL, ZNF486, S100A5, PRAMEF34P, DOCK11, PGBP, NUP58P1, BCAS3, OR4M2, RP4-576H24.2,
BCAR3, TSPEAR, HSPB1, VN2R3P, RP11-411G7.2, KDELR1, PCDH17, CHRNB3, RP11-146N23.1, OR7E16P, UBE2I, ELOVL3, FGR, FGGY, MYOZ3, DNAJB1, RP11-342M3.2, P2RY13, CCDC144CP, MYO1H, OR3A1, CALHM5, RP11-357E16.1, DPYD, TMA16P2,
AC092568.1, RLN3, MCEMP1, AC007322.3, AC009494.3, RP11-360A9.3, C4orf17, RP11-1236K1.8, LILRA5, DEFA8P, MTCYBP1, MAN1A2, EPN2, CFAP299, PLBD1, MTCYBP23, SNRNP70, CSAG2, SLC25A36, RBMY1B, NCF1, SLC25A51P3, IGHVIII-2-1, C4orf51, CTD-2298J14.1,
TMEM38A, TMEM61, CEACAM6, NDFIP1, CNTN4, ACSL1, RBM28, RASEF, MICD, PADI2, OR6N2, RBMY1A1, TSEN15P2, SIRPD, BTNL8, SIRPB1, ALOX5AP, ZFYVE1, CDA, AC018865.11, RP11-296C13.1, RPL23AP70, POU3F4, RP11-298C3.2, MTND3P9,
USF2, RP11-114G11.3, IRAK3, DTX3, GPR84, SLC25A3P1, TSPAN2, ATP2B1, GLP2R, BIRC3, HMGB1P5, POLR1G, ELOCP11, ELOCP16, PTCHD1, AC010492.4, STAP1, NKPD1, OPRM1, FEM1AP4, ALMS1, ELOCP15, ELOCP8, CTD-2266L18.1, TMPRSS4,
OCA2, RP11-235E17.2, MNDA, C5AR1, ITGAM, LRRK2, EVI2B, NCF2, NADSYN1, NFAM1, HK3, YBX1P6, C11orf97, TMEM65, SETD5, ADAMTSL2, PEAK1, AL513122.1, OR7E89P, TBXT, RD3L, AC002519.6, DLK2, ABAT, PADI6,
DLEC1, SOX13, GNAI1, CCL11, CMTM7, LMTK1, SOCS3, ANKRD18A, CYBB, PRELID2P1, SORCS2, ZCCHC14, RP11-573C10.1, NOP53, RP11-366M4.6, ARHGEF1, DCP1A, NARF, CLEC4E, OAZ3, OR4H12P, KRI1, MSI2, MYH8, MS4A14

Transcription factor: POU1F1 (POU class 1 homeobox 1)
